Slc25a18
Mus musculus, miEAA, miRTarBase mature

microRNAs (2):
- mmu-let-7b-5p
- mmu-miR-541-5p
